GO term: defense response to symbiont
Species: Macaca mulatta
Database: Gene Ontology annotations
Description: Reactions triggered in response to the presence of a symbiont that act to protect or prevent damage to the host.
Identifier: GO:0140546
Parent terms: is a defense response to other organism
Child terms with annotated genes: antimicrobial humoral response (128); innate immune response (424); clearance of foreign intracellular nucleic acids (4)
Aspect: biological process
Further genes annotated only to more specific terms: 501
Evidence codes: IEA electronic annotation

Genes annotated directly (1):
- JAK2 (Janus kinase 2): involved in, IEA
